Organism: Homo sapiens
Source: Rat Genome Database disease ontology annotations
Evidence codes: EXP inferred from experiment; IAGP association of genotype and phenotype

Genes annotated directly (3):
- NADK2 (NAD kinase 2, mitochondrial): IAGP from ClinVar PMID:25741868
- SCN1A-AS1 (SCN1A and SCN9A antisense RNA 1): IAGP from ClinVar; IAGP from ClinVar PMID:21094958
- SCN9A (sodium voltage-gated channel alpha subunit 9): EXP from CTD PMID:17145499; IAGP from ClinVar; IAGP from OMIM; 10 more

Disease: erythromelalgia
A neuropathy that is characterized by intense, burning pain of affected extremities, severe redness and increased skin temperature.
Identifier: DOID:9240
Synonyms: erythermalgia; erythromelalgias
Parent terms: is a peripheral vascular disease; is a neuropathy
